Organism: Schizosaccharomyces pombe
Source: Gene Ontology annotations
Aspect: cellular component
Further genes annotated only to more specific terms: 677
Evidence codes: IEA electronic annotation

Genes annotated directly: located in, IEA (12):
psf2, chp1, cut14, cdc27, kap104, dpb2, brc1, clr4, pus1, rpa2, ssb3, nob1

GO term: nuclear lumen
The volume enclosed by the nuclear inner membrane.
Identifier: GO:0031981
Parent terms: is a intracellular organelle lumen; part of nucleus
Child terms with annotated genes: nuclear exosome (RNase complex) (13); nuclear chromosome (160); nucleoplasm (229); nucleolus (367); nuclear matrix (2); nuclear periphery (54); perinucleolar compartment (1)
